Organism: Saccharomyces cerevisiae
Source: YeastEnrichr library GO Biological Process 2018
Set type: genes annotated to a Gene Ontology biological process

Genes (51):
- CAF4 (Caf4p)
- SNU13 (RNA binding protein SNU13)
- ESF1 (pre-rRNA-processing protein ESF1)
- NOP53 (Nop53p)
- NOC4 (ribosome biosynthesis protein NOC4)
- NOP56 (snoRNP complex protein NOP56)
- RPL8B (60S ribosomal protein eL8 RPL8B)
- EMG1 (18S rRNA pseudouridine methyltransferase)
- TSR3 (ribosome biogenesis protein TSR3)
- IPI3 (chromatin-binding/pre-rRNA-processing protein IPI3)
- ERB1 (ribosome biogenesis protein ERB1)
- NOC3 (Noc3p)
- CGR1 (Cgr1p)
- JJJ1 (Jjj1p)
- RPP1 (RNA-binding RNA processing protein RPP1)
- RPL7A (60S ribosomal protein uL30 RPL7A)
- RRP15 (rRNA-processing protein RRP15)
- NOB1 (rRNA-binding endoribonuclease)
- NOP2 (rRNA (cytosine-C5-)-methyltransferase NOP2)
- NSA2 (rRNA-processing protein NSA2)
- SSB2 (Hsp70 family ATPase SSB2)
- RRP17 (rRNA-processing protein RRP17)
- MRT4 (ribosome assembly factor MRT4)
- DIM1 (putative dimethyladenosine transferase)
- SSD1 (mRNA-binding translational repressor SSD1)
- MAK16 (ribosome biosynthesis protein MAK16)
- NSR1 (Nsr1p)
- KRR1 (ribosome biosynthesis protein KRR1)
- RPL8A (60S ribosomal protein eL8 RPL8A)
- DBP2 (DEAD-box ATP-dependent RNA helicase DBP2)
- YTM1 (Ytm1p)
- TRM112 (RNA methylation protein TRM112)
- BFR2 (rRNA-processing protein BFR2)
- REA1 (AAA family ATPase midasin)
- RAT1 (ssRNA exonuclease RAT1)
- LAS1 (rRNA-processing protein LAS1)
- RPS28A (40S ribosomal protein eS28 RPS28A)
- MOT1 (DNA-binding ATPase)
- BUD22 (Bud22p)
- IPI1 (Ipi1p)
- NOP1 (rRNA methyltransferase NOP1)
- NGL2 (RNA exonuclease)
- SEN1 (DNA/RNA helicase SEN1)
- SSZ1 (ribosome-associated complex protein SSZ1)
- GRC3 (polynucleotide 5'-hydroxyl-kinase)
- RPF1 (rRNA-binding ribosome biosynthesis protein RPF1)
- RNT1 (ribonuclease III)
- RPS28B (40S ribosomal protein eS28 RPS28B)
- RPL7B (60S ribosomal protein uL30 RPL7B)
- RVB2 (RuvB family ATP-dependent DNA helicase reptin)
- PIH1 (Pih1p)

Set: SSB1
